kaempferol TTD 00008767
Homo sapiens, Enrichr library DSigDB

Set type: genes related to a drug: targets, kinase assay hits, perturbation signatures and literature links
Resource: http://tanlab.ucdenver.edu/DSigDB/DSigDBv1.0/

Genes (34):
- ADAM10 (ADAM metallopeptidase domain 10)
- ADAM17 (ADAM metallopeptidase domain 17)
- AHR (aryl hydrocarbon receptor)
- AKR1B1 (aldo-keto reductase family 1 member B)
- ALOX15 (arachidonate 15-lipoxygenase)
- ALOX15B (arachidonate 15-lipoxygenase type B)
- ALOX5 (arachidonate 5-lipoxygenase)
- AR (androgen receptor)
- CHRM1 (cholinergic receptor muscarinic 1)
- CTDSP1 (CTD small phosphatase 1)
- CYP19A1 (cytochrome P450 family 19 subfamily A member 1)
- CYP1A2 (cytochrome P450 family 1 subfamily A member 2)
- CYP1B1 (cytochrome P450 family 1 subfamily B member 1)
- CYP2C9 (cytochrome P450 family 2 subfamily C member 9)
- CYP2D6 (cytochrome P450 family 2 subfamily D member 6 (gene/pseudogene))
- CYP3A4 (cytochrome P450 family 3 subfamily A member 4)
- ESR1 (estrogen receptor 1)
- GLO1 (glyoxalase I)
- GSK3B (glycogen synthase kinase 3 beta)
- HIF1A (hypoxia inducible factor 1 subunit alpha)
- HPGD (15-hydroxyprostaglandin dehydrogenase)
- HSD17B1 (hydroxysteroid 17-beta dehydrogenase 1)
- HSD17B10 (hydroxysteroid 17-beta dehydrogenase 10)
- MAPT (microtubule associated protein tau)
- NFE2L2 (NFE2 like bZIP transcription factor 2)
- NR1I2 (nuclear receptor subfamily 1 group I member 2)
- NR3C1 (nuclear receptor subfamily 3 group C member 1)
- PAFAH1B3 (platelet activating factor acetylhydrolase 1b catalytic subunit 3)
- PIM2 (Pim-2 proto-oncogene, serine/threonine kinase)
- POLH (DNA polymerase eta)
- POLI (DNA polymerase iota)
- PPARG (peroxisome proliferator activated receptor gamma)
- RACGAP1 (Rac GTPase activating protein 1)
- STK16 (serine/threonine kinase 16)
